# Dolichol-20

Organism: Homo sapiens
Source: Harmonizome dataset HMDB Metabolites of Enzymes
Set type: metabolite
Association: protein-metabolite associations by manual literature curation
Measurement: association by literature curation

Genes (17):
DPM2, POMT1, ALG10B, ALG6, DPAGT1, POMT2, DOLK, ALG5, DPM3, DPM1, ALG8, DOLPP1, ALG9, ALG2, ALG12, ALG10, ALG3

Link: http://www.hmdb.ca/metabolites/HMDB05176
